# Regulatory T(Treg) cell, Spleen

Organism: Mus musculus
Source: CellMarker 2.0
Tissue: Spleen
Condition: normal

Marker genes (9):
- Cd244a (CD244 molecule A): reported as 2B4; experiment (PMID 32201225)
- Vsir (V-set immunoregulatory receptor): reported as VISTA; experiment (PMID 32201225)
- Lag3 (lymphocyte-activation gene 3): experiment (PMID 32201225)
- Il2ra (interleukin 2 receptor, alpha chain): reported as CD25; experiment (PMID 32201225)
- Tigit (T cell immunoreceptor with Ig and ITIM domains): experiment (PMID 32201225)
- Tnfrsf18 (tumor necrosis factor receptor superfamily, member 18): experiment (PMID 32201225)
- Pdcd1 (programmed cell death 1): reported as PD-1; experiment (PMID 32201225)
- PD-L1: experiment (PMID 32201225)
- Havcr2 (hepatitis A virus cellular receptor 2): reported as Tim3; experiment (PMID 32201225)

Cell Ontology: CL:0000815
Papers: TIGIT + A2Ar-Dependent anti-uveitic Treg cells are a novel subset of Tregs associated with resolution of autoimmune uveitis. Journal of autoimmunity 2020 (PMID 32201225)
